Organism: Xenopus laevis
Source: Gene Ontology annotations
Aspect: biological process
Evidence codes: IEA electronic annotation

Genes annotated directly (1):
- flad1.L (flavin adenine dinucleotide synthetase 1 L homeolog): acts upstream of or within, IEA

GO term: FAD biosynthetic process
The chemical reactions and pathways resulting in the formation of FAD, the oxidized form of flavin-adenine dinucleotide.
Identifier: GO:0006747
Synonyms: FAD anabolism; FAD biosynthesis; FAD formation; FAD synthesis; oxidized flavin adenine dinucleotide biosynthesis; oxidized flavin adenine dinucleotide biosynthetic process
Parent terms: is a FAD metabolic process; is a flavin adenine dinucleotide biosynthetic process
